CHRNA4 (Homo sapiens): relations recorded in curated interaction databases

CHRNA4 interacts with ABCC10 (BioGRID) [PMID 33961781]; ABHD14A (BioGRID) [PMID 33961781]; ADAMTSL4 (IntAct) [PMID 32814053]; ADCY6 (BioGRID) [PMID 33961781]; ALG12 (BioGRID) [PMID 33961781]; ALG8 (BioGRID) [PMID 33961781]; ALG9 (BioGRID) [PMID 33961781]; APP (IntAct) [PMID 32814053]; B4GALNT1 (BioGRID) [PMID 33961781]; B4GALT7 (BioGRID) [PMID 33961781]; BSCL2 (BioGRID) [PMID 33961781]; C1GALT1C1 (BioGRID) [PMID 33961781]; C1QL1 (BioGRID) [PMID 33961781]; C1orf43 (BioGRID) [PMID 33961781]; C6orf120 (BioGRID) [PMID 33961781]; CBX1 (IntAct) [PMID 32814053]; CCPG1 (BioGRID) [PMID 33961781]; CERS6 (BioGRID) [PMID 33961781]; CHRNB2 (BIND/IntAct/BioGRID/HPRD) [PMID 12202488, 12527804, 15944128, 26801076, 29720657]; CHRNB4 (HPRD) [PMID 8906617]; CHST12 (BioGRID) [PMID 33961781]; CISD2 (BioGRID) [PMID 33961781]; COA1 (BioGRID) [PMID 33961781]; COX18 (BioGRID) [PMID 33961781]; CRELD2 (IntAct/HPRD) [PMID 16238698].
CHRNA4 interacts with CSGALNACT2 (BioGRID) [PMID 33961781]; CSNK2B (IntAct/BioGRID) [PMID 21900206]; CUX1 (BioGRID) [PMID 33961781]; CYB5R1 (BioGRID) [PMID 33961781]; DIPK1A (BioGRID) [PMID 33961781]; DIPK2A (BioGRID) [PMID 33961781]; DNAJC18 (BioGRID) [PMID 33961781]; DPY19L4 (BioGRID) [PMID 33961781]; EDA (BioGRID) [PMID 33961781]; EDEM1 (BioGRID) [PMID 33961781]; EIF2S2 (IntAct) [PMID 32814053]; ENTPD6 (BioGRID) [PMID 33961781]; ENTREP3 (BioGRID) [PMID 33961781]; ERGIC3 (BioGRID) [PMID 33961781]; ERMP1 (BioGRID) [PMID 33961781]; EXTL3 (BioGRID) [PMID 33961781]; FAM131B (BioGRID) [PMID 33961781]; FAM20B (BioGRID) [PMID 33961781]; FAM219A (BioGRID) [PMID 33961781]; FAR2 (BioGRID) [PMID 33961781]; FKTN (BioGRID) [PMID 33961781]; FUT10 (BioGRID) [PMID 33961781]; FUT8 (BioGRID) [PMID 33961781]; FZD3 (BioGRID) [PMID 33961781]; FZD6 (BioGRID) [PMID 33961781].
CHRNA4 interacts with GABARAP (BioGRID) [PMID 33961781]; GABARAPL1 (BioGRID) [PMID 33961781]; GABRB3 (BioGRID) [PMID 33961781]; GHDC (BioGRID) [PMID 33961781]; GJA1 (BioGRID) [PMID 33961781]; GLRB (BioGRID) [PMID 33961781]; GLT8D2 (BioGRID) [PMID 33961781]; GOLM1 (BioGRID) [PMID 33961781]; GOLM2 (BioGRID) [PMID 33961781]; GOSR2 (BioGRID) [PMID 33961781]; GP1BB (BioGRID) [PMID 33961781]; GPR27 (BioGRID) [PMID 33961781]; GRAMD1A (BioGRID) [PMID 33961781]; GRAMD1B (BioGRID) [PMID 33961781]; HLA-B (BioGRID) [PMID 33961781]; HLA-DMB (BioGRID) [PMID 33961781]; ICAM4 (BioGRID) [PMID 33961781]; ILDR2 (BioGRID) [PMID 33961781]; ITPRIPL2 (BioGRID) [PMID 33961781]; KIAA2013 (BioGRID) [PMID 33961781]; KLRG2 (BioGRID) [PMID 33961781]; LEMD2 (BioGRID) [PMID 33961781]; LMAN2L (BioGRID) [PMID 33961781]; LMBR1L (BioGRID) [PMID 33961781]; LMF2 (BioGRID) [PMID 33961781].
CHRNA4 interacts with LPAR3 (BioGRID) [PMID 33961781]; LRP1B (IntAct) [PMID 32814053]; LRRC8A (BioGRID) [PMID 33961781]; LRRC8D (BioGRID) [PMID 33961781]; LRRC8E (BioGRID) [PMID 33961781]; LSR (BioGRID) [PMID 33961781]; LYNX1 (IntAct) [PMID 27460145, 27485575]; LYPD6 (IntAct) [PMID 27344019]; MANEA (BioGRID) [PMID 33961781]; MANEAL (BioGRID) [PMID 33961781]; MPZL1 (BioGRID) [PMID 33961781]; MTARC1 (BioGRID) [PMID 33961781]; MYORG (BioGRID) [PMID 33961781]; NAGPA (BioGRID) [PMID 33961781]; NAT14 (BioGRID) [PMID 33961781]; NEMP2 (BioGRID) [PMID 33961781]; NETO2 (BioGRID) [PMID 33961781]; NMU (BioGRID) [PMID 33961781]; NOMO1 (BioGRID) [PMID 33961781]; NRN1 (BioGRID) [PMID 33961781]; NT5C3A (BioGRID) [PMID 33961781]; OCLN (BioGRID) [PMID 33961781]; P2RX2 (BioGRID) [PMID 26801076]; PACC1 (BioGRID) [PMID 33961781]; PARP16 (BioGRID) [PMID 33961781].
CHRNA4 interacts with PEDS1 (BioGRID) [PMID 33961781]; PEDS1-UBE2V1 (BioGRID) [PMID 33961781]; PGAP1 (BioGRID) [PMID 33961781]; PIEZO1 (BioGRID) [PMID 33961781]; PIGB (BioGRID) [PMID 33961781]; PIGG (BioGRID) [PMID 33961781]; PIGN (BioGRID) [PMID 33961781]; PIGO (BioGRID) [PMID 33961781]; PLD6 (BioGRID) [PMID 33961781]; PLPP1 (BioGRID) [PMID 33961781]; PLPPR3 (BioGRID) [PMID 33961781]; POMGNT2 (BioGRID) [PMID 33961781]; POMT1 (BioGRID) [PMID 33961781]; POMT2 (BioGRID) [PMID 33961781]; PRKN (BioGRID) [PMID 35256949]; PSCA (IntAct) [PMID 25680266]; PTPRK (BioGRID) [PMID 33961781]; RAPSN (BioGRID) [PMID 11342559]; RHBDD1 (BioGRID) [PMID 33961781]; RHOU (BioGRID) [PMID 26598620]; RNF167 (BioGRID) [PMID 33961781]; SEC11C (BioGRID) [PMID 33961781]; SEMA4F (BioGRID) [PMID 33961781]; SGCB (BioGRID) [PMID 33961781]; SIDT2 (BioGRID) [PMID 33961781].
CHRNA4 interacts with SLC15A4 (BioGRID) [PMID 33961781]; SLC38A10 (BioGRID) [PMID 33961781]; SLC44A1 (BioGRID) [PMID 33961781]; SLC44A5 (BioGRID) [PMID 33961781]; SLC9A8 (BioGRID) [PMID 33961781]; SMO (BioGRID) [PMID 33961781]; SORL1 (IntAct) [PMID 32814053]; SPPL2B (BioGRID) [PMID 33961781]; SPPL3 (BioGRID) [PMID 33961781]; ST3GAL4 (BioGRID) [PMID 33961781]; ST3GAL6 (BioGRID) [PMID 33961781]; ST6GALNAC3 (BioGRID) [PMID 33961781]; ST6GALNAC4 (BioGRID) [PMID 33961781]; STEAP3 (BioGRID) [PMID 33961781]; TMED4 (BioGRID) [PMID 33961781]; TMEM131 (BioGRID) [PMID 33961781]; TMEM179B (BioGRID) [PMID 33961781]; TMEM219 (BioGRID) [PMID 33961781]; TMEM223 (BioGRID) [PMID 33961781]; TMEM39A (BioGRID) [PMID 33961781]; TMEM39B (BioGRID) [PMID 33961781]; TMEM62 (BioGRID) [PMID 33961781]; TMEM63B (BioGRID) [PMID 33961781]; TMPPE (BioGRID) [PMID 33961781]; TMTC3 (BioGRID) [PMID 33961781].
CHRNA4 interacts with TMTC4 (BioGRID) [PMID 33961781]; TMUB1 (BioGRID) [PMID 33961781]; TMX2 (BioGRID) [PMID 33961781]; TMX4 (BioGRID) [PMID 33961781]; TPST2 (BioGRID) [PMID 33961781]; TUSC3 (BioGRID) [PMID 33961781]; UBE2V1 (BioGRID) [PMID 33961781]; UBQLN1 (HPRD) [PMID 16091357]; UGT3A2 (BioGRID) [PMID 33961781]; VSNL1 (HPRD) [PMID 12202488]; WLS (BioGRID) [PMID 33961781]; YWHAH (BioGRID/HPRD) [PMID 11352901]; ZDHHC21 (BioGRID) [PMID 33961781]; ZDHHC9 (BioGRID) [PMID 33961781]; ZFPL1 (BioGRID) [PMID 33961781].
CHRNA4 is in a complex with CHRNB2 (CORUM) [PMID 12202488]; VSNL1 (CORUM) [PMID 12202488].